cd70
Homo sapiens, Harmonizome dataset GeneRIF Biological Term Annotations

CD70 molecule. The protein encoded by this gene is a cytokine that belongs to the tumor necrosis factor (TNF) ligand family. This cytokine is a ligand for TNFRSF27/CD27. It is a surface antigen on activated, but not on resting, T and B lymphocytes. It induces proliferation of costimulated T cells, enhances the generation of cytolytic T cells, and contributes to T cell activation. This cytokine is also reported to play a role in regulating B-cell activation, cytotoxic function of natural killer cells, and immunoglobulin sythesis. [provided by RefSeq, Jul 2008] (NCBI Entrez Gene Database, 970)

Set type: biological term
Association: gene-biological term associations from literature-supported statements describing functions of genes
Measurement: association by literature curation

Genes (18):
- SUV39H1 (SUV39H1 histone lysine methyltransferase)
- PRF1 (perforin 1)
- TNFRSF4 (TNF receptor superfamily member 4)
- DNMT1 (DNA methyltransferase 1)
- VEGFA (vascular endothelial growth factor A)
- CD86 (CD86 molecule)
- CD70 (CD70 molecule)
- TNFSF4 (TNF superfamily member 4)
- FYN (FYN proto-oncogene, Src family tyrosine kinase)
- DNMT3A (DNA methyltransferase 3 alpha)
- MECP2 (methyl-CpG binding protein 2)
- ITGAL (integrin subunit alpha L)
- RFX1 (regulatory factor X1)
- KIR2DL4 (killer cell immunoglobulin like receptor, two Ig domains and long cytoplasmic tail 4)
- CD27 (CD27 molecule)
- CD44 (CD44 molecule (IN blood group))
- IL18 (interleukin 18)
- TNFSF9 (TNF superfamily member 9)
